# OIP5

Organism: Homo sapiens
Source: Harmonizome dataset Pathway Commons Protein-Protein Interactions
Set type: interacting protein
Association: protein-protein associations from low-throughput or high-throughput protein-protein interaction data
Measurement: association by data aggregation

Opa interacting protein 5.  (NCBI Entrez Gene Database, 11339)

Genes (17):
BRAF, MIS18A, BTRC, KDM1A, TSSK3, FOXJ1, CUL4B, NRF1, UBC, CUL1, PEX19, CASP10, ABL2, RAF1, RARG, TMPO, CUL3

Link: http://www.ncbi.nlm.nih.gov/gene/11339
